proton transmembrane transporter activity
Xenopus laevis, Gene Ontology annotations

Enables the transfer of a proton from one side of a membrane to the other.

Identifier: GO:0015078
Synonyms: hydrogen ion transmembrane transporter activity; proton transporter activity
Parent terms: is a monoatomic cation transmembrane transporter activity
Child terms with annotated genes: quinol-cytochrome-c reductase activity (2); NADH dehydrogenase (ubiquinone) activity (11); P-type proton-exporting transporter activity (3); proton-translocating NAD(P)+ transhydrogenase activity (2); proton channel activity (16); solute:proton symporter activity (2); proton-transporting ATPase activity, rotational mechanism (37); metal cation:proton antiporter activity (16); chloride:proton antiporter activity (3); glycine:proton antiporter activity (1); gamma-aminobutyric acid:proton antiporter activity (1)
Aspect: molecular function
Evidence codes: IEA electronic annotation

Genes annotated directly: enables, IEA (19):
atp5mc2.L, atp5mc2.S, atp5mc3.L, atp5mc3.S, atp5mg.L, atp5pb.L, atp5pb.S, atp5pd.L, atp5pd.S, atp5pf.L, atp5pf.S, atp6v0b.L, atp6v0b.S, atp6v0c.L, atp6v0c.S, atp6v1c1.L, atp6v1c1.S, atp6v1c2.L, atp6v1c2.S

Further genes annotated to more specific terms (85):
atp6v1a.S, ndufs1.S, ndufs8.L, atp6v0e2.S, atp6v1f.L, letm1.S, atp6v1g1.S, atp5po.L, ndufv2.L, slc9a6.L, slc9a4.S, ndufs7.L, slc15a4.L, tcirg1.L, atp5f1c.S, slc9d1.L, atp6v1a.L, letm1.L, XB5937757.L, atp6v1al.L, atp6v1h.L, clcn3.L, atp6v1g2.L, slc9a5.L, atp6v0a2.L,
atp6v1e1.S, atp5po.S, ndufv1.L, atp6v1h.S, atp6v1b2.L, atp5f1a.S, atp5f1d.L, slc9a8.S, slc32a1.S, uqcrfs1.L, clcn3.S, ndufs2.L, atp6v0d1.L, slc45a1.L, slc9a7.L, otop3.L, nnt.L, atp5f1b.S, atp6v0e1.S, atp6v1g3.L, atp6v1b2.S, atp12a.L, slc9a1.S, atp5f1d.S, ndufs3.S,
ndufs3.L, atp6v1d.L, slc30a8.L, atp6v1e1.L, slc17a7.S, atp6v0a1.S, otop1.S, atp6v1d.S, otop2.S, uqcrfs1.S, ndufs2.S, slc9a9.L, hvcn1.S, atp5f1c.L, slc9a7.S, nnt.S, atp6v1g3.S, atp6v1f.S, clcn7.L, otop1.2.L, atp6v0e1.L, ndufs1.L, atp5f1b.L, atp6v0a1.L, atp4a.S,
atp12a.S, atp6v0a4.L, ndufs7.S, atp6v1g2.S, atp5f1a.L, slc9a1.L, hvcn1.L, atp6v0d2.L, slc9a4.L, atp6v1b1.L
